Relations of Homo sapiens LRRFIP1 in MSigDB transcription factor motif sets, through Pathway Commons

LRRFIP1 has its expression controlled by ELF1; ELK1; GCM1; MAZ; NR3C1; PTF1A; SMAD3; SPI1; SRF; VDR; ZBTB18.